Organism: Homo sapiens
Source: Harmonizome dataset GeneRIF Biological Term Annotations
Set type: biological term
Association: gene-biological term associations from literature-supported statements describing functions of genes
Measurement: association by literature curation

Genes (92):
- ABCB1 (ATP binding cassette subfamily B member 1)
- ADAMTS13 (ADAM metallopeptidase with thrombospondin type 1 motif 13)
- ADIPOQ (adiponectin, C1Q and collagen domain containing)
- ALB (albumin)
- ALDH1A1 (aldehyde dehydrogenase 1 family member A1)
- AMH (anti-Mullerian hormone)
- APP (amyloid beta precursor protein)
- ARHGAP31 (Rho GTPase activating protein 31)
- ARRB2 (arrestin beta 2)
- ASIC1 (acid sensing ion channel subunit 1)
- ASIC2 (acid sensing ion channel subunit 2)
- AURKB (aurora kinase B)
- BDKRB1 (bradykinin receptor B1)
- CCN2 (cellular communication network factor 2)
- CCR3 (C-C motif chemokine receptor 3)
- CD151 (CD151 molecule (Raph blood group))
- CDC42 (cell division cycle 42)
- CDH1 (cadherin 1)
- CDK4 (cyclin dependent kinase 4)
- CERT1 (ceramide transporter 1)
- CRK (CRK proto-oncogene, adaptor protein)
- CRLF2 (cytokine receptor like factor 2)
- CRP (C-reactive protein)
- CTCFL (CCCTC-binding factor like)
- CXCL8 (C-X-C motif chemokine ligand 8)
- EGFR (epidermal growth factor receptor)
- FOXP3 (forkhead box P3)
- GATA1 (GATA binding protein 1)
- GPC5 (glypican 5)
- GSTM1 (glutathione S-transferase mu 1)
- GSTT1 (glutathione S-transferase theta 1)
- HDAC4 (histone deacetylase 4)
- HPRT1 (hypoxanthine phosphoribosyltransferase 1)
- HTN3 (histatin 3)
- HTT (huntingtin)
- IAPP (islet amyloid polypeptide)
- ICMT (isoprenylcysteine carboxyl methyltransferase)
- IL6 (interleukin 6)
- ITGA6 (integrin subunit alpha 6)
- ITGAL (integrin subunit alpha L)
- KANK1 (KN motif and ankyrin repeat domains 1)
- KCNQ2 (potassium voltage-gated channel subfamily Q member 2)
- KCNQ3 (potassium voltage-gated channel subfamily Q member 3)
- KIF2C (kinesin family member 2C)
- KIR2DL1 (killer cell immunoglobulin like receptor, two Ig domains and long cytoplasmic tail 1)
- KIR3DL1 (killer cell immunoglobulin like receptor, three Ig domains and long cytoplasmic tail 1)
- KIR3DS1 (killer cell immunoglobulin like receptor, three Ig domains and short cytoplasmic tail 1)
- KRAS (KRas proto-oncogene, GTPase)
- LEP (leptin)
- MAPK8 (mitogen-activated protein kinase 8)
- MASTL (microtubule associated serine/threonine kinase like)
- MCM3AP (minichromosome maintenance complex component 3 associated protein)
- MECP2 (methyl-CpG binding protein 2)
- MICA (MHC class I polypeptide-related sequence A)
- MICB (MHC class I polypeptide-related sequence B)
- MPO (myeloperoxidase)
- MTHFR (methylenetetrahydrofolate reductase)
- NES (nestin)
- NF1 (neurofibromin 1)
- NR4A2 (nuclear receptor subfamily 4 group A member 2)
- OPRD1 (opioid receptor delta 1)
- OTC (ornithine transcarbamylase)
- PAK2 (p21 (RAC1) activated kinase 2)
- PDPK1 (3-phosphoinositide dependent protein kinase 1)
- PF4 (platelet factor 4)
- PF4V1 (platelet factor 4 variant 1)
- PIK3CD (phosphatidylinositol-4,5-bisphosphate 3-kinase catalytic subunit delta)
- PIM1 (Pim-1 proto-oncogene, serine/threonine kinase)
- PLAU (plasminogen activator, urokinase)
- PLIN1 (perilipin 1)
- PTPN1 (protein tyrosine phosphatase non-receptor type 1)
- RAC1 (Rac family small GTPase 1)
- RAP1B (RAP1B, member of RAS oncogene family)
- RELA (RELA proto-oncogene, NF-kB subunit)
- RET (ret proto-oncogene)
- RHOA (ras homolog family member A)
- S100A4 (S100 calcium binding protein A4)
- SLC46A1 (solute carrier family 46 member 1)
- SLIT2 (slit guidance ligand 2)
- SNCA (synuclein alpha)
- SOD1 (superoxide dismutase 1)
- SPP1 (secreted phosphoprotein 1)
- TGFBR3 (transforming growth factor beta receptor 3)
- TLN1 (talin 1)
- TLR2 (toll like receptor 2)
- TLR4 (toll like receptor 4)
- TRA (T cell receptor alpha locus)
- TYMS (thymidylate synthetase)
- VIM (vimentin)
- VWF (von Willebrand factor)
- WNK1 (WNK lysine deficient protein kinase 1)
- ZNF219 (zinc finger protein 219)

Gene set: random
